GO term: complement activation, GZMK pathway
Species: Bos taurus
Database: Gene Ontology annotations
Description: Any process involved in the activation of any of the steps of the granzyme K pathway of the complement cascade which allows for the direct killing of microbes and the regulation of other immune processes.
Identifier: GO:0160257
Synonyms: complement activation, granzyme K pathway
Parent terms: is a complement activation; is a innate immune response
Aspect: biological process
Evidence codes: IEA electronic annotation; ISS sequence or structural similarity

Genes annotated directly (9):
- C9 (complement C9): involved in, ISS; IEA
- C5 (complement C5): involved in, IEA; ISS
- C3 (complement C3): involved in, ISS; IEA
- C4A (complement component 4A): involved in, ISS
- C2 (complement C2): involved in, ISS
- C8A (complement C8 alpha chain): involved in, IEA
- GZMK (granzyme K): involved in, IEA
- C7 (complement C7): involved in, IEA; ISS
- C6 (complement C6): involved in, IEA; ISS
